# PMC10243915-uxad037 Suppl Supplementary Table S1B-Table s3b.pdf-268-TNIK TNIK

Organism: Homo sapiens
Source: Enrichr library Rummagene kinases
Set type: gene sets mined from supplementary tables of open-access papers
Resource: https://rummagene.com/

Genes (33):
CLEC4C, SLC25A53, GLA, BMPER, CD19, PDZK1, ANKDD1A, OR1F1, ZBTB45, CENPA, TSACC, ORC1, PDZK1P1, MAPK8IP1, SDC4, FLOT1, BOLL, ITIH5, NOP9, LIN7C, MIEF2, OR1F2P, ZNF582, HJURP, PGRMC1,
HOXC12, PNOC, SPEM2, EML4, CYP11A1, IQCH, NPY, DENND5A

Study: PMC10243915
